Set: gtpdependent
Species: Homo sapiens
Database: Harmonizome dataset GeneRIF Biological Term Annotations
Set type: biological term
Association: gene-biological term associations from literature-supported statements describing functions of genes
Measurement: association by literature curation

Genes (12):
RIGI, RAB11FIP4, RAC1, RHOD, RASL10A, ARL3, CIITA, ARL2, IQGAP2, ARL16, MADD, RAB3GAP2
